Phenotype: Central primitive neuroectodermal tumor
Species: Homo sapiens
Database: Human Phenotype Ontology gene annotations
Description: A primitive neuroectodermal neoplasm that occurs in the central nervous system.
Identifier: HP:0030070
Synonyms: Central primitive neuroectodermal tumour
Parent terms: is a Primitive neuroectodermal tumor
Child terms with annotated genes: Medulloepithelioma (2)

Genes with this phenotype in their diseases (4):
- TP53 (tumor protein p53): Li-Fraumeni syndrome (ORPHA:524, occasional)
- CDKN2A (cyclin dependent kinase inhibitor 2A): Li-Fraumeni syndrome (ORPHA:524, occasional)
- MDM2 (MDM2 proto-oncogene): Li-Fraumeni syndrome (ORPHA:524, occasional)
- CHEK2 (checkpoint kinase 2): Li-Fraumeni syndrome (ORPHA:524, occasional)

Further genes annotated to more specific terms (2):
DICER1, KEAP1
